superoxide-generating NADPH oxidase activator activity
Homo sapiens, Harmonizome dataset GO Molecular Function Annotations 2023

Increases the activity of the enzyme superoxide-generating NADPH oxidase. (Gene Ontology, GO_0016176)

Link: http://amigo.geneontology.org/amigo/term/GO:0016176
Set type: molecular function
Association: gene-molecular function associations from curated gene annotations
Measurement: association by literature curation

Genes (10):
- NCF1 (neutrophil cytosolic factor 1)
- NCF2 (neutrophil cytosolic factor 2)
- NCF1C (neutrophil cytosolic factor 1C (pseudogene))
- NCF1B (neutrophil cytosolic factor 1B (pseudogene))
- SH3PXD2B (SH3 and PX domains 2B)
- PDGFB (platelet derived growth factor subunit B)
- SH3PXD2A (SH3 and PX domains 2A)
- NCF4 (neutrophil cytosolic factor 4)
- NOXO1 (NADPH oxidase organizer 1)
- NOXA1 (NADPH oxidase activator 1)
